Gene list: GOBP_CELLULAR_RESPONSE_TO_PEPTIDE_HORMONE_STIMULUS
Species: Homo sapiens
Database: MSigDB 2026.2.Hs, GO biological process
Description: cellular response to peptide hormone stimulus
Exact source: GO:0071375

Members (326):
AHSG, PID1, ALAS1, ASS1, CDC6, JAK1, MIR145, SOS1, SIK2, ITGB3, ATP2B1, PIK3CA, PRKCA, UCN2, SORL1, YWHAG, ADCY6, FOXE1, IRS1, IGFBP1, PTPRE, SOCS7, MGARP, PLA2G1B, PPARG,
GAB1, EDN1, SELENOS, ZDHHC7, GH2, HDAC9, GH1, SCNN1B, TSHR, CAPN10, GCK, CA2, PRKD1, CTSD, STAT6, FOS, JAK3, SHC1, FUT7, NCK1, STAT3, MAPK1, GRB10, SYAP1, APPL2,
MIR1271, GCGR, INSR, NUCKS1, AGTRAP, MAP3K7, XBP1, AP3S1, JAK2, GHR, LPIN2, KLF3, NKX6-1, PRKCQ, GSTP1, PRKCI, CRHR2, INSIG2, SLC30A10, ROCK2, GHSR, MIR15B, STAT5B, FBXW8, CFL1,
MDM2, CPEB2, MIR195, CSK, OSBPL8, RHOQ, ROCK1, PDE3B, PRKAR1B, CAV1, HDAC5, CPEB1, LHCGR, RELA, VAMP2, SRD5A1, PRKAR2A, BCAR3, DNAI1, KLF1, USF1, RARRES2, PLA2G2A, PCK2, SOCS2,
SLC9A1, ADCY1, SP1, GSK3A, BLVRB, NPPA, ZBTB7B, GSK3B, GLP2R, GDF15, STAT5A, ENSG00000274276, GRB14, PTPN11, PAK1, MYO5A, NFKB1, UCP2, PRKDC, ADIPOQ, KBTBD2, KANK1, MAP1B, NDEL1, FAT1,
INSIG1, AHCYL1, SORBS1, RPS6KB1, IGF1, NR1H4, NFE2L2, SCNN1D, INHBB, OGT, MTOR, RAF1, CSH1, SOS2, PRKAR1A, PIK3C2A, PIP4K2B, ADCY5, PTK2, SHOC2, NCOA2, CEACAM1, ADCY9, AGTR2, DENND4C,
PRKAA1, PIP4K2A, ADCY4, CAV2, FER, POU4F2, CA3, TRARG1, LPIN1, KLF15, INHBA, CRHR1, LYN, FOXO1, AKT2, NR4A1, RB1, PKM, PRKCZ, FYN, MBD5, SREBF1, PRKACA, GHRL, PCK1,
PTPN2, AGT, BGLAP, SLC26A6, GPER1, INPP5K, GLP1R, PNPLA3, C2CD5, MZB1, PRKAR2B, BCAR1, CSHL1, GCLC, STXBP4, GPR173, PPP3CA, IGF1R, GOT1, CREB1, AKT3, PDPK1, GKAP1, INS, TNS2,
FOXC2, PIK3R2, PIK3R3, ADCY8, GNRHR2, NCOA1, TRIB3, EDNRA, SRC, LEPROT, FBP1, A1BG, CBS, MIR103A1, GCG, ERRFI1, CYBA, G6PC1, PARP1, GRB2, ADCY7, FBN1, TOP1, PDK2, MIR107,
TAT, CAMK2A, SLC39A14, APC, CYP11A1, SIRT1, TYK2, IRS2, SRSF5, ENPP1, IDE, EEF2K, AGTR1, CRK, IGF2, ADIPOR1, HMGCS2, PKLR, RAB10, EPRS1, DDR2, SOCS1, TGFB1, NONO, CSF2RA,
CCNA2, PDK4, ACE, SLC22A12, KLF2, MAPKAP1, ZFP36L1, FFAR3, HRAS, FOXO4, SLC27A1, CYP11B2, KLF4, OTOP1, GRIA1, HNF4A, AKT1, PXN, SCNN1G, GNAS, CRHBP, KLF11, CFLAR, SLC2A4, PHIP,
RBX1, PTPN1, CACNA2D3, APPL1, MAS1, SCNN1A, GPLD1, CPS1, MTCL2, SESN3, RAB8A, KLF5, ECHDC3, TSC2, TBC1D4, MSTN, PCSK9, KAT2B, CUL7, SLC25A33, ADCY2, CYP11B1, NR4A3, MAPK3, ERFE,
VWA2, C1QTNF12, MIR143, ACTN2, NR4A2, PIP4K2C, CSH2, POR, PRKCB, PRKCD, PIK3R1, SLC27A4, BAIAP2, SNX5, LPIN3, LEP, RAB13, PLCB1, ADCY3, RAB31, SH2B2, IL1B, INSRR, CUL3, IRS4,
GNRHR
